Papio hamadryas: curated Gene Ontology annotations
Source: UniProt-GOA
Evidence codes: ISS sequence or structural similarity

G protein-coupled receptor signaling pathway (biological process, GO:0007186)
- F2R (Proteinase-activated receptor 1): involved in, ISS

actin filament polymerization (biological process, GO:0030041)
- ANG (Angiogenin): involved in, ISS

actin polymerization or depolymerization (biological process, GO:0008154)
- GHRL (Appetite-regulating hormone): involved in, ISS

ammonium transmembrane transport (biological process, GO:0072488)
- RHBG (Ammonium transporter Rh type B): involved in, ISS
- RHAG (Ammonium transporter Rh type A): involved in, ISS

androgen receptor signaling pathway (biological process, GO:0030521)
- AR (Androgen receptor): involved in, ISS

angiogenesis (biological process, GO:0001525)
- ANG: involved in, ISS

axoneme assembly (biological process, GO:0035082)
- RP1 (Oxygen-regulated protein 1): involved in, ISS

calcium-dependent cell-cell adhesion (biological process, GO:0016339)
- SELL (L-selectin): involved in, ISS

cholesterol efflux (biological process, GO:0033344)
- APOE (Apolipoprotein E): involved in, ISS

chylomicron remnant clearance (biological process, GO:0034382)
- APOE: involved in, ISS

connective tissue replacement involved in inflammatory response wound healing (biological process, GO:0002248)
- F2R: involved in, ISS

cytoplasmic stress granule assembly (biological process, GO:0034063)
- ANG: involved in, ISS

decidualization (biological process, GO:0046697)
- GHRL: involved in, ISS

dendrite development (biological process, GO:0016358)
- GHRL: involved in, ISS

establishment of synaptic specificity at neuromuscular junction (biological process, GO:0007529)
- F2R: involved in, ISS

hematopoietic stem cell proliferation (biological process, GO:0071425)
- ANG: involved in, ISS

high-density lipoprotein particle assembly (biological process, GO:0034380)
- APOE: involved in, ISS

homeostasis of number of cells within a tissue (biological process, GO:0048873)
- F2R: involved in, ISS

inflammatory response (biological process, GO:0006954)
- F2R: involved in, ISS

interleukin-10-mediated signaling pathway (biological process, GO:0140105)
- IL10 (Interleukin-10): involved in, ISS

intermediate-density lipoprotein particle clearance (biological process, GO:0071831)
- APOE: involved in, ISS

intracellular monoatomic ion homeostasis (biological process, GO:0006873)
- RHAG: involved in, ISS

intracellular receptor signaling pathway (biological process, GO:0030522)
- AR: involved in, ISS

leukocyte tethering or rolling (biological process, GO:0050901)
- SELL: involved in, ISS

lipoprotein biosynthetic process (biological process, GO:0042158)
- APOE: involved in, ISS

melanosome organization (biological process, GO:0032438)
- APOE: involved in, ISS

mitochondrial electron transport, NADH to ubiquinone (biological process, GO:0006120)
- MT-ND5 (NADH-ubiquinone oxidoreductase chain 5): involved in, ISS
- MT-ND6 (NADH-ubiquinone oxidoreductase chain 6): involved in, ISS
- MT-ND2 (NADH-ubiquinone oxidoreductase chain 2): involved in, ISS
- MT-ND3 (NADH-ubiquinone oxidoreductase chain 3): involved in, ISS
- MT-ND1 (NADH-ubiquinone oxidoreductase chain 1): involved in, ISS

mitochondrial respiratory chain complex I assembly (biological process, GO:0032981)
- MT-ND5: involved in, ISS
- MT-ND6: involved in, ISS
- MT-ND2: involved in, ISS
- MT-ND1: involved in, ISS

myoblast migration involved in skeletal muscle regeneration (biological process, GO:0014839)
- MSTN (Growth/differentiation factor 8): involved in, ISS

negative regulation of B cell proliferation (biological process, GO:0030889)
- IL10: involved in, ISS

negative regulation of amyloid fibril formation (biological process, GO:1905907)
- APOE: involved in, ISS

negative regulation of apoptotic process (biological process, GO:0043066)
- GHRL: involved in, ISS
- ANG: involved in, ISS

negative regulation of cell population proliferation (biological process, GO:0008285)
- F2R: involved in, ISS

negative regulation of complement activation, alternative pathway (biological process, GO:0045957)
- CR1 (Sushi domain-containing protein): involved in, ISS

negative regulation of complement activation, classical pathway (biological process, GO:0045959)
- CR1: involved in, ISS

negative regulation of cytokine production involved in immune response (biological process, GO:0002719)
- IL10: involved in, ISS

negative regulation of endothelial cell proliferation (biological process, GO:0001937)
- GHRL: involved in, ISS

negative regulation of extrinsic apoptotic signaling pathway (biological process, GO:2001237)
- AR: acts upstream of, ISS

negative regulation of glomerular filtration (biological process, GO:0003105)
- F2R: involved in, ISS

negative regulation of inflammatory response (biological process, GO:0050728)
- GHRL: involved in, ISS
- IL10: involved in, ISS

negative regulation of insulin secretion (biological process, GO:0046676)
- GHRL: involved in, ISS

negative regulation of interleukin-1 beta production (biological process, GO:0032691)
- GHRL: involved in, ISS

negative regulation of interleukin-6 production (biological process, GO:0032715)
- GHRL: involved in, ISS
- IL10: involved in, ISS

negative regulation of membrane protein ectodomain proteolysis (biological process, GO:0051045)
- IL10: involved in, ISS

negative regulation of myoblast proliferation (biological process, GO:2000818)
- MSTN: involved in, ISS

negative regulation of neuron apoptotic process (biological process, GO:0043524)
- F2R: involved in, ISS

negative regulation of renin secretion into blood stream (biological process, GO:1900134)
- F2R: involved in, ISS

negative regulation of satellite cell differentiation (biological process, GO:1902725)
- MSTN: involved in, ISS

negative regulation of serine-type endopeptidase activity (biological process, GO:1900004)
- CR1: involved in, ISS

negative regulation of skeletal muscle satellite cell proliferation (biological process, GO:1902723)
- MSTN: involved in, ISS

negative regulation of smooth muscle cell proliferation (biological process, GO:0048662)
- ANG: involved in, ISS

negative regulation of translation in response to stress (biological process, GO:0032055)
- ANG: involved in, ISS

negative regulation of tumor necrosis factor production (biological process, GO:0032720)
- GHRL: involved in, ISS

neuron projection development (biological process, GO:0031175)
- APOE: involved in, ISS

oocyte maturation (biological process, GO:0001556)
- TUBB8 (Tubulin beta-8 chain): involved in, ISS

peptidyl-methionine modification (biological process, GO:0018206)
- APOA1 (Apolipoprotein A-I): involved in, ISS

phospholipase C-activating G protein-coupled receptor signaling pathway (biological process, GO:0007200)
- F2R: involved in, ISS

photoreceptor cell development (biological process, GO:0042461)
- RP1: involved in, ISS

photoreceptor cell maintenance (biological process, GO:0045494)
- RP1: involved in, ISS

photoreceptor cell outer segment organization (biological process, GO:0035845)
- RP1: involved in, ISS

platelet activation (biological process, GO:0030168)
- F2R: involved in, ISS

positive regulation of B cell apoptotic process (biological process, GO:0002904)
- IL10: involved in, ISS

positive regulation of DNA-templated transcription (biological process, GO:0045893)
- F2R: involved in, ISS

positive regulation of ERK1 and ERK2 cascade (biological process, GO:0070374)
- F2R: involved in, ISS

positive regulation of MAPK cascade (biological process, GO:0043410)
- GHRL: involved in, ISS
- F2R: involved in, ISS

positive regulation of Rho protein signal transduction (biological process, GO:0035025)
- F2R: involved in, ISS

positive regulation of amyloid-beta clearance (biological process, GO:1900223)
- APOE: involved in, ISS

positive regulation of apoptotic process (biological process, GO:0043065)
- F2R: involved in, ISS

positive regulation of appetite (biological process, GO:0032100)
- GHRL: involved in, ISS

positive regulation of blood coagulation (biological process, GO:0030194)
- F2R: involved in, ISS

positive regulation of calcium ion transport (biological process, GO:0051928)
- F2R: involved in, ISS

positive regulation of canonical NF-kappaB signal transduction (biological process, GO:0043123)
- F2R: involved in, ISS

positive regulation of cell migration (biological process, GO:0030335)
- F2R: involved in, ISS

positive regulation of cell population proliferation (biological process, GO:0008284)
- AR: involved in, ISS
- F2R: involved in, ISS

positive regulation of cholesterol efflux (biological process, GO:0010875)
- APOA1: involved in, ISS

positive regulation of collagen biosynthetic process (biological process, GO:0032967)
- F2R: involved in, ISS

positive regulation of cytokine production (biological process, GO:0001819)
- IL10: involved in, ISS

positive regulation of cytosolic calcium ion concentration (biological process, GO:0007204)
- GHRL: involved in, ISS
- F2R: involved in, ISS

positive regulation of endothelial cell proliferation (biological process, GO:0001938)
- ANG: involved in, ISS

positive regulation of gene expression (biological process, GO:0010628)
- AR: involved in, ISS

positive regulation of insulin secretion (biological process, GO:0032024)
- GHRL: involved in, ISS

positive regulation of interleukin-6 production (biological process, GO:0032755)
- F2R: involved in, ISS

positive regulation of interleukin-8 production (biological process, GO:0032757)
- F2R: involved in, ISS

positive regulation of lamellipodium assembly (biological process, GO:0010592)
- MSTN: involved in, ISS

positive regulation of macrophage chemotaxis (biological process, GO:0010759)
- MSTN: involved in, ISS

positive regulation of neuron differentiation (biological process, GO:0045666)
- TCF12 (Transcription factor 12): involved in, ISS

positive regulation of phagocytosis (biological process, GO:0050766)
- APOA1: involved in, ISS

positive regulation of phosphatidylinositol 3-kinase/protein kinase B signal transduction (biological process, GO:0051897)
- F2R: involved in, ISS

positive regulation of phospholipid efflux (biological process, GO:1902995)
- APOA1: involved in, ISS

positive regulation of protein secretion (biological process, GO:0050714)
- ANG: involved in, ISS

positive regulation of receptor signaling pathway via JAK-STAT (biological process, GO:0046427)
- F2R: involved in, ISS

positive regulation of release of sequestered calcium ion into cytosol (biological process, GO:0051281)
- F2R: involved in, ISS

positive regulation of response to food (biological process, GO:0032097)
- GHRL: involved in, ISS

positive regulation of serine-type endopeptidase activity (biological process, GO:1900005)
- CR1: involved in, ISS

positive regulation of smooth muscle contraction (biological process, GO:0045987)
- F2R: involved in, ISS

positive regulation of synapse assembly (biological process, GO:0051965)
- GHRL: involved in, ISS

positive regulation of transcription by RNA polymerase II (biological process, GO:0045944)
- AR: involved in, ISS
- IL10: involved in, ISS

positive regulation of vasoconstriction (biological process, GO:0045907)
- F2R: involved in, ISS

protein oxidation (biological process, GO:0018158)
- APOA1: involved in, ISS

protein stabilization (biological process, GO:0050821)
- APOA1: involved in, ISS

proton motive force-driven ATP synthesis (biological process, GO:0015986)
- MT-ATP6 (ATP synthase F(0) complex subunit a): involved in, ISS

proton transmembrane transport (biological process, GO:1902600)
- MT-ATP6: involved in, ISS

rRNA transcription (biological process, GO:0009303)
- ANG: involved in, ISS

regulation of cell population proliferation (biological process, GO:0042127)
- GHRL: involved in, ISS

regulation of interleukin-1 beta production (biological process, GO:0032651)
- F2R: involved in, ISS

regulation of lamellipodium morphogenesis (biological process, GO:2000392)
- CD44 (CD44 antigen): involved in, ISS

regulation of protein localization to plasma membrane (biological process, GO:1903076)
- AR: acts upstream of, ISS

regulation of response to food (biological process, GO:0032095)
- GHRL: involved in, ISS

regulation of synaptic plasticity (biological process, GO:0048167)
- F2R: involved in, ISS

release of sequestered calcium ion into cytosol (biological process, GO:0051209)
- F2R: involved in, ISS

respiratory chain complex IV assembly (biological process, GO:0008535)
- MT-CO3 (Cytochrome c oxidase subunit 3): involved in, ISS

response to estrogen (biological process, GO:0043627)
- GHRL: involved in, ISS

response to glucocorticoid (biological process, GO:0051384)
- IL10: involved in, ISS

response to gonadotropin-releasing hormone (biological process, GO:0097210)
- TCF12: involved in, ISS

response to hormone (biological process, GO:0009725)
- GHRL: involved in, ISS

response to hypoxia (biological process, GO:0001666)
- ANG: involved in, ISS

response to lipopolysaccharide (biological process, GO:0032496)
- F2R: involved in, ISS

response to molecule of bacterial origin (biological process, GO:0002237)
- IL10: involved in, ISS

response to wounding (biological process, GO:0009611)
- F2R: involved in, ISS

retinal cone cell development (biological process, GO:0046549)
- RP1: involved in, ISS

retinal rod cell development (biological process, GO:0046548)
- RP1: involved in, ISS

retinoid metabolic process (biological process, GO:0001523)
- ADH1B (All-trans-retinol dehydrogenase [NAD(+)] ADH1B): involved in, ISS

riboflavin transport (biological process, GO:0032218)
- SLC52A2 (Solute carrier family 52, riboflavin transporter, member 2): involved in, ISS

signaling (biological process, GO:0023052)
- ANG: involved in, ISS

spindle assembly involved in female meiosis (biological process, GO:0007056)
- TUBB8: involved in, ISS

thrombin-activated receptor signaling pathway (biological process, GO:0070493)
- F2R: involved in, ISS

triglyceride-rich lipoprotein particle clearance (biological process, GO:0071830)
- APOE: involved in, ISS

very-low-density lipoprotein particle clearance (biological process, GO:0034447)
- APOE: involved in, ISS

wound healing, spreading of cells (biological process, GO:0044319)
- CD44: involved in, ISS

Golgi apparatus (cellular component, GO:0005794)
- PRNP (Major prion protein): located in, ISS

angiogenin-PRI complex (cellular component, GO:0032311)
- ANG: part of, ISS

apical plasma membrane (cellular component, GO:0016324)
- CD44: located in, ISS

axon (cellular component, GO:0030424)
- GHRL: located in, ISS

basement membrane (cellular component, GO:0005604)
- ANG: located in, ISS

basolateral plasma membrane (cellular component, GO:0016323)
- RHBG: located in, ISS

caveola (cellular component, GO:0005901)
- F2R: located in, ISS

cell projection (cellular component, GO:0042995)
- CD44: located in, ISS

cell surface (cellular component, GO:0009986)
- CR1: located in, ISS

chromatin (cellular component, GO:0000785)
- AR: located in, ISS

cytoplasm (cellular component, GO:0005737)
- AR: located in, ISS
- MAPT (Microtubule-associated protein tau): located in, ISS
- PRDX5 (Peroxiredoxin-5, mitochondrial): located in, ISS
- ANG: is active in, ISS

dendrite (cellular component, GO:0030425)
- MAPT: located in, ISS

endocytic vesicle (cellular component, GO:0030139)
- ANG: located in, ISS

endoplasmic reticulum (cellular component, GO:0005783)
- PDIA3 (Protein disulfide-isomerase A3): located in, ISS

endoplasmic reticulum lumen (cellular component, GO:0005788)
- PDIA3: located in, ISS

external side of plasma membrane (cellular component, GO:0009897)
- CCR5 (C-C chemokine receptor type 5): located in, ISS

extracellular exosome (cellular component, GO:0070062)
- APOE: located in, ISS

extracellular matrix (cellular component, GO:0031012)
- APOE: located in, ISS

extracellular region (cellular component, GO:0005576)
- P86724 (Alpha-defensin PhD-4): located in, ISS
- APOE: located in, ISS
- RNASE6 (Ribonuclease K6): located in, ISS
- CD44: located in, ISS
- GHRL: located in, ISS
- MSTN: located in, ISS
- APOC2 (Apolipoprotein C-II): located in, ISS
- ANG: located in, ISS
- APOC1B (Apolipoprotein C-I, basic form): located in, ISS
- IL10: located in, ISS

extracellular vesicle (cellular component, GO:1903561)
- APOE: located in, ISS

high-density lipoprotein particle (cellular component, GO:0034364)
- APOE: part of, ISS

intermediate-density lipoprotein particle (cellular component, GO:0034363)
- APOE: part of, ISS

lamellipodium membrane (cellular component, GO:0031258)
- CD44: located in, ISS

low-density lipoprotein particle (cellular component, GO:0034362)
- APOE: part of, ISS

lysosome (cellular component, GO:0005764)
- RNASE6: located in, ISS

meiotic spindle (cellular component, GO:0072687)
- TUBB8: located in, ISS

melanosome (cellular component, GO:0042470)
- PDIA3: located in, ISS

membrane raft (cellular component, GO:0045121)
- CD209 (CD209 antigen): located in, ISS
- PRNP: colocalizes with, ISS

microtubule associated complex (cellular component, GO:0005875)
- RP1: part of, ISS

microvillus (cellular component, GO:0005902)
- CD44: located in, ISS

mitochondrial inner membrane (cellular component, GO:0005743)
- MT-CO3: located in, ISS
- MT-ND5: located in, ISS
- MT-ND6: located in, ISS
- COX8A (Cytochrome c oxidase subunit 8A, mitochondrial): located in, ISS
- MT-ND2: located in, ISS
- MT-ND4L (NADH-ubiquinone oxidoreductase chain 4L): located in, ISS
- COX7C (Cytochrome c oxidase subunit 7C, mitochondrial): located in, ISS
- MT-ND3: located in, ISS
- MT-CO1 (Cytochrome c oxidase subunit 1): located in, ISS
- MT-ND1: located in, ISS
- MT-CO2 (Cytochrome c oxidase subunit 2): located in, ISS

mitochondrion (cellular component, GO:0005739)
- PRDX5: located in, ISS
- MT-CO2: located in, ISS

motile cilium (cellular component, GO:0031514)
- TAS2R43 (Taste receptor type 2 member 43): located in, ISS

multivesicular body, internal vesicle (cellular component, GO:0097487)
- APOE: located in, ISS

myofibril (cellular component, GO:0030016)
- MYH7 (Myosin-7): located in, ISS

myosin filament (cellular component, GO:0032982)
- MYH7: located in, ISS

neuromuscular junction (cellular component, GO:0031594)
- F2R: located in, ISS

nucleolus (cellular component, GO:0005730)
- ANG: located in, ISS

nucleus (cellular component, GO:0005634)
- AR: located in, ISS
- ANG: located in, ISS; is active in, ISS

peroxisomal matrix (cellular component, GO:0005782)
- PRDX5: located in, ISS

photoreceptor inner segment (cellular component, GO:0001917)
- RP1: located in, ISS

photoreceptor outer segment (cellular component, GO:0001750)
- RP1: located in, ISS

plasma membrane (cellular component, GO:0005886)
- MC1R (Melanocyte-stimulating hormone receptor): located in, ISS
- RHBG: located in, ISS
- MAPT: located in, ISS
- SLC52A2: located in, ISS
- TAS2R16 (Taste receptor type 2 member 16): located in, ISS
- CD44: located in, ISS
- PRNP: located in, ISS
- MC2R (Adrenocorticotropic hormone receptor): located in, ISS
- F2R: located in, ISS
- SELL: located in, ISS
- RHAG: located in, ISS
- CR1: located in, ISS
- CCR5: located in, ISS

platelet dense tubular network (cellular component, GO:0031094)
- F2R: located in, ISS

postsynaptic membrane (cellular component, GO:0045211)
- F2R: located in, ISS

proton-transporting ATP synthase complex (cellular component, GO:0045259)
- MT-ATP6: part of, ISS
- MT-ATP8 (ATP synthase F(0) complex subunit 8): part of, ISS

respiratory chain complex I (cellular component, GO:0045271)
- MT-ND4L: part of, ISS

respiratory chain complex IV (cellular component, GO:0045277)
- MT-CO3: part of, ISS
- MT-CO1: part of, ISS
- MT-CO2: part of, ISS

sarcomere (cellular component, GO:0030017)
- MYH7: located in, ISS

spectrin-associated cytoskeleton (cellular component, GO:0014731)
- RHBG: located in, ISS

very-low-density lipoprotein particle (cellular component, GO:0034361)
- APOE: part of, ISS

4-hydroxybutyrate receptor activity (molecular function, GO:0062124)
- SLC52A2: enables, ISS

C-C chemokine receptor activity (molecular function, GO:0016493)
- CCR5: enables, ISS

DNA-binding transcription factor activity (molecular function, GO:0003700)
- AR: enables, ISS

E-box binding (molecular function, GO:0070888)
- TCF12: enables, ISS

G protein-coupled receptor activity (molecular function, GO:0004930)
- F2R: enables, ISS

G-protein alpha-subunit binding (molecular function, GO:0001965)
- F2R: enables, ISS

G-protein beta-subunit binding (molecular function, GO:0031681)
- F2R: enables, ISS

NADH dehydrogenase (ubiquinone) activity (molecular function, GO:0008137)
- MT-ND5: enables, ISS
- MT-ND6: enables, ISS
- MT-ND2: enables, ISS
- MT-ND4L: enables, ISS
- MT-ND3: enables, ISS
- MT-ND1: enables, ISS

RNA nuclease activity (molecular function, GO:0004540)
- ANG: enables, ISS

actin binding (molecular function, GO:0003779)
- ANG: enables, ISS

alcohol dehydrogenase (NAD+) activity (molecular function, GO:0004022)
- ADH1C (Alcohol dehydrogenase 1C): enables, ISS

all-trans-retinol dehydrogenase (NAD+) activity (molecular function, GO:0004745)
- ADH1B: enables, ISS

ammonium channel activity (molecular function, GO:0008519)
- RHBG: enables, ISS
- RHAG: enables, ISS

androgen binding (molecular function, GO:0005497)
- AR: enables, ISS

beta-catenin binding (molecular function, GO:0008013)
- AR: enables, ISS

calcium ion binding (molecular function, GO:0005509)
- SELL: enables, ISS

carbon dioxide transmembrane transporter activity (molecular function, GO:0035379)
- RHBG: enables, ISS

complement component C3b binding (molecular function, GO:0001851)
- CR1: enables, ISS

complement component C3b receptor activity (molecular function, GO:0004877)
- CR1: enables, ISS

complement component C4b binding (molecular function, GO:0001855)
- CR1: enables, ISS

complement component C4b receptor activity (molecular function, GO:0001861)
- CR1: enables, ISS

copper ion binding (molecular function, GO:0005507)
- PRNP: enables, ISS
- ANG: enables, ISS

cytochrome-c oxidase activity (molecular function, GO:0004129)
- MT-CO3: enables, ISS
- MT-CO1: enables, ISS; contributes to, ISS
- MT-CO2: enables, ISS; contributes to, ISS

ethanol dehydrogenase (NAD+) activity (molecular function, GO:0120542)
- ADH1C: enables, ISS

ghrelin receptor binding (molecular function, GO:0031768)
- GHRL: enables, ISS

growth hormone-releasing hormone activity (molecular function, GO:0016608)
- GHRL: enables, ISS

heparan sulfate proteoglycan binding (molecular function, GO:0043395)
- APOE: enables, ISS

heparin binding (molecular function, GO:0008201)
- APOE: enables, ISS
- ANG: enables, ISS

hormone activity (molecular function, GO:0005179)
- GHRL: enables, ISS

identical protein binding (molecular function, GO:0042802)
- APOE: enables, ISS
- MSTN: enables, ISS

low-density lipoprotein particle receptor binding (molecular function, GO:0050750)
- APOE: enables, ISS

microtubule binding (molecular function, GO:0008017)
- RP1: enables, ISS

nuclear receptor activity (molecular function, GO:0004879)
- AR: enables, ISS

oligosaccharide binding (molecular function, GO:0070492)
- SELL: enables, ISS

protein disulfide isomerase activity (molecular function, GO:0003756)
- PDIA3: enables, ISS

protein heterodimerization activity (molecular function, GO:0046982)
- TCF12: enables, ISS

protein homodimerization activity (molecular function, GO:0042803)
- APOA1: enables, ISS
- ANG: enables, ISS

protein tyrosine kinase activator activity (molecular function, GO:0030296)
- GHRL: enables, ISS

proton channel activity (molecular function, GO:0015252)
- MT-ATP6: enables, ISS

riboflavin transmembrane transporter activity (molecular function, GO:0032217)
- SLC52A2: enables, ISS

signaling receptor binding (molecular function, GO:0005102)
- ANG: enables, ISS

tRNA-specific ribonuclease activity (molecular function, GO:0004549)
- ANG: enables, ISS

thioredoxin-dependent peroxiredoxin activity (molecular function, GO:0140824)
- PRDX5: enables, ISS

thrombin-activated receptor activity (molecular function, GO:0015057)
- F2R: enables, ISS

transcription cis-regulatory region binding (molecular function, GO:0000976)
- AR: enables, ISS
